Organism: Homo sapiens
Source: Harmonizome dataset DGIdb Drug Targets 2026
Set type: drug
Association: protein-drug associations by data aggregation and curation
Measurement: association by data aggregation

Genes (8):
- HSD11B1 (hydroxysteroid 11-beta dehydrogenase 1)
- ADORA3 (adenosine A3 receptor)
- TARDBP (TAR DNA binding protein)
- ALOX15 (arachidonate 15-lipoxygenase)
- HPGD (15-hydroxyprostaglandin dehydrogenase)
- POLK (DNA polymerase kappa)
- KDM4E (lysine demethylase 4E)
- TP53 (tumor protein p53)

Gene list: FLAVANONE
The simplest member of the class of flavanones that consists of flavan bearing an oxo substituent at position 4. (Chemical Entities of Biological Interest Ontology, CHEBI_5070)
Link: https://dgidb.org/results?searchType=drug&searchTerms=FLAVANONE
